Organism: Homo sapiens
Source: Gene Ontology annotations
Aspect: biological process
Further genes annotated only to more specific terms: 452
Evidence codes: IBA biological aspect of ancestor; IDA direct assay; IEA electronic annotation; IMP mutant phenotype; ISS sequence or structural similarity

Genes annotated directly (16):
- ADAM8 (ADAM metallopeptidase domain 8): involved in, IDA PMID:17548643; IBA
- EPHA7 (EPH receptor A7): involved in, ISS; IEA
- SFN (stratifin): involved in, IMP PMID:29678907
- PODXL (podocalyxin like): involved in, IEA
- PKHD1 (PKHD1 ciliary IPT domain containing fibrocystin/polyductin): involved in, ISS
- EPHA3 (EPH receptor A3): involved in, IDA PMID:11870224
- ZDHHC2 (zDHHC palmitoyltransferase 2): involved in, IMP PMID:18508921
- FUT7 (fucosyltransferase 7): involved in, IMP PMID:10200296
- CELSR2 (cadherin EGF LAG seven-pass G-type receptor 2): involved in, ISS
- SRC (SRC proto-oncogene, non-receptor tyrosine kinase): involved in, IMP PMID:21724833
- EPHB3 (EPH receptor B3): involved in, IDA PMID:8397371
- JAK2 (Janus kinase 2): involved in, IEA
- RAP1GAP (RAP1 GTPase activating protein): involved in, IBA
- CD24 (CD24 molecule): involved in, IBA
- MINK1 (misshapen like kinase 1): involved in, IMP PMID:15469942
- EFNA5 (ephrin A5): involved in, IDA PMID:11870224; IBA; IEA

GO term: regulation of cell-cell adhesion
Any process that modulates the frequency, rate or extent of attachment of a cell to another cell.
Identifier: GO:0022407
Parent terms: is a regulation of cell adhesion
Regulates: regulates cell-cell adhesion
Child terms with annotated genes: negative regulation of cell-cell adhesion (191); positive regulation of cell-cell adhesion (294); regulation of cell-cell adhesion mediated by integrin (12); regulation of homotypic cell-cell adhesion (39); regulation of heterotypic cell-cell adhesion (22); regulation of calcium-dependent cell-cell adhesion (1); regulation of calcium-independent cell-cell adhesion (2); regulation of cell-cell adhesion involved in gastrulation (10); regulation of synaptic membrane adhesion (3); regulation of leukocyte cell-cell adhesion (357); regulation of homophilic cell adhesion (3); regulation of cell-cell adhesion mediated by cadherin (20)
